Disease: retinitis pigmentosa 7
Species: Homo sapiens
Database: Rat Genome Database disease ontology annotations
Description: A retinitis pigmentosa that has material basis in mutation in the PRPH2 gene on chromosome 6p21.
Identifier: DOID:0110383
Synonyms: retinitis pigmentosa 7, digenic; retinitis pigmentosa 7 with Bull's-eye maculopathy; ROM1-RELATED CONDITION; RP7
Parent terms: is a autosomal dominant disease; is a autosomal recessive disease; is a digenic disease; is a retinitis pigmentosa; is a Leber congenital amaurosis
Evidence codes: EXP inferred from experiment; IAGP association of genotype and phenotype; ISS sequence or structural similarity

Genes annotated directly (3):
- ROM1 (retinal outer segment membrane protein 1): EXP from CTD; IAGP from OMIM; IAGP from ClinVar PMID:25741868; 1 more
- PRPH2 (peripherin 2): EXP from CTD; IAGP from ClinVar; IAGP from OMIM; 6 more
- LMAN1 (lectin, mannose binding 1): IAGP from ClinVar PMID:25741868
